# ORC2 (origin recognition complex subunit 2) (part 1 of 3)

Organism: Homo sapiens
Source: TFLink, small- and large-scale evidence

Targets (7384):
A1BG, AAAS, AAMDC, AARS1, AARS2, AARSD1, AASDH, ABCA3, ABCA7, ABCB10, ABCB7, ABCB8, ABCB9, ABCC10, ABCC12, ABCC5, ABCD2, ABCD3, ABCD4, ABCE1, ABCF1, ABCF2, ABCF3, ABCG2, ABHD1,
ABHD10, ABHD11, ABHD12, ABHD13, ABHD14B, ABHD16A, ABHD17A, ABHD17B, ABHD18, ABHD2, ABHD3, ABHD4, ABITRAM, ABRAXAS1, ABT1, ABTB2, ACAA1, ACAA2, ACACA, ACACB, ACAD8, ACAD9, ACADM, ACADSB, ACAP2,
ACAT1, ACBD3, ACBD4, ACBD5, ACCS, ACD, ACER2, ACER3, ACHE, ACIN1, ACKR1, ACKR2, ACLY, ACO1, ACO2, ACOT7, ACOT8, ACOT9, ACOX1, ACOX3, ACP5, ACRBP, ACSF3, ACSL3, ACSL4,
ACSL6, ACSM3, ACSM4, ACSS2, ACTB, ACTL6B, ACTL8, ACTMAP, ACTN1, ACTN3, ACTN4, ACTR10, ACTR1A, ACTR2, ACTR3, ACTR3C, ACTR5, ACTR6, ACTR8, ACVR1, ACVR1B, ACY1, ACYP1, ADA, ADAM10,
ADAM29, ADAMTS10, ADAMTS3, ADAMTS6, ADAMTSL5, ADAP1, ADAP2, ADARB1, ADAT1, ADAT2, ADAT3, ADCK5, ADCY7, ADD1, ADD2, ADGB, ADGRB2, ADGRB3, ADGRE2, ADGRE3, ADGRF2P, ADGRF3, ADGRF4, ADGRG1, ADGRG3,
ADGRL1, ADGRV1, ADH5, ADIPOR1, ADIPOR2, ADK, ADNP, ADNP2, ADORA2B, ADORA3, ADPGK, ADPRH, ADPRM, ADPRS, ADRA1D, ADRM1, ADSS1, ADSS2, ADTRP, AEBP2, AFF1, AFF4, AFG1L, AFG2A, AFG2B,
AFG3L2, AFMID, AFP, AFTPH, AGA, AGAP3, AGBL3, AGBL5, AGFG1, AGFG2, AGGF1, AGK, AGL, AGO1, AGPAT1, AGPAT2, AGPAT5, AGPS, AGRN, AGTRAP, AHCY, AHCYL1, AHCYL2, AHI1, AHNAK,
AHSA2P, AIDA, AIFM1, AIFM2, AIG1, AIM2, AIMP1, AIP, AIRIM, AJUBA, AK1, AK2, AK4, AK9, AKAP1, AKAP10, AKAP13, AKAP17A, AKAP19, AKAP3, AKAP8, AKAP8L, AKAP9, AKIRIN1, AKIRIN2,
AKNA, AKNAD1, AKR1A1, AKR1B1, AKR1C1, AKR7A2, AKT2, AKTIP, ALAD, ALAS1, ALDH1A2, ALDH1B1, ALDH3B1, ALDH4A1, ALDH9A1, ALDOA, ALDOC, ALG1, ALG10, ALG10B, ALG11, ALG13, ALG14, ALG2, ALG5,
ALG6, ALG8, ALG9, ALKAL2, ALKBH1, ALKBH2, ALKBH3, ALKBH6, ALKBH7, ALKBH8, ALMS1, ALOX5, ALS2, ALYREF, AMBRA1, AMDHD2, AMFR, AMHR2, AMMECR1, AMN1, AMPD3, AMZ2, ANAPC10, ANAPC11, ANAPC13,
ANAPC2, ANAPC4, ANAPC5, ANG, ANGEL1, ANK1, ANK2, ANK3, ANKHD1, ANKHD1-EIF4EBP3, ANKIB1, ANKLE2, ANKMY1, ANKRA2, ANKRD10, ANKRD11, ANKRD13A, ANKRD13C, ANKRD13C-DT, ANKRD13D, ANKRD16, ANKRD17, ANKRD24, ANKRD28, ANKRD31,
ANKRD34A, ANKRD37, ANKRD40, ANKRD42, ANKRD46, ANKRD50, ANKRD52, ANKRD54, ANKS1A, ANKS1B, ANKS3, ANKS6, ANKZF1, ANO10, ANO6, ANO8, ANP32E, ANPEP, ANTKMT, ANTXR2, ANXA11, ANXA2R, ANXA3, ANXA6, ANXA9,
AOPEP, AP1AR, AP1G1, AP1M1, AP1S1, AP2A1, AP2A2, AP2B1, AP2M1, AP2S1, AP3B1, AP3B2, AP3D1, AP3M2, AP3S1, AP3S2, AP4B1, AP4E1, AP4M1, AP5M1, AP5Z1, APAF1, APBA3, APBB3, APC,
APC2, APEX2, APH1A, APH1B, API5, APIP, APLF, APLNR, APLP1, APOBEC3B, APOBEC3C, APOBEC3D, APOC1, APOE, APOL2, APOL4, APOOL, APPBP2, APPL2, APTX, AQP1, AQP10, AQP6, AQP8, AQR,
ARAP1, ARAP3, ARB2A, ARCN1, AREG, AREL1, ARF4, ARF5, ARFGEF1, ARFGEF2, ARFIP1, ARFIP2, ARG2, ARGLU1, ARHGAP1, ARHGAP11B, ARHGAP12, ARHGAP18, ARHGAP19, ARHGAP21, ARHGAP24, ARHGAP25, ARHGAP28, ARHGAP4, ARHGAP45,
ARHGAP5, ARHGAP9, ARHGEF10, ARHGEF12, ARHGEF15, ARHGEF18, ARHGEF19, ARHGEF2, ARHGEF6, ARID1A, ARID1B, ARID3B, ARID4A, ARID4B, ARID5A, ARID5B, ARIH1, ARIH2, ARK2N, ARL13B, ARL14EP, ARL14EPL, ARL2BP, ARL3, ARL4A,
ARL5A, ARL5B, ARL6IP1, ARL6IP5, ARL6IP6, ARL8B, ARMC1, ARMC2, ARMC5, ARMC7, ARMC8, ARMC9, ARMCX3, ARMCX5, ARMCX6, ARMH3, ARMH4, ARNT, ARPC1A, ARPC1B, ARPC5, ARPP19, ARRDC2, ARRDC3, ARRDC4,
ARSA, ARSD, ARSK, ART4, ART5, ARV1, ASAH1, ASAP2, ASAP3, ASB3, ASB6, ASCC1, ASCC2, ASCC3, ASDURF, ASF1A, ASGR1, ASH1L, ASH2L, ASIC1, ASIC4, ASL, ASMTL, ASNSD1, ASPH,
ASPSCR1, ASXL2, ATAD1, ATAD2, ATAD2B, ATAD3A, ATAD3B, ATAD5, ATAT1, ATE1, ATF1, ATF2, ATF3, ATF6, ATF6B, ATF7, ATF7-NPFF, ATF7IP, ATG101, ATG12, ATG13, ATG14, ATG16L1, ATG16L2, ATG2A,
ATG3, ATG4A, ATG4C, ATG4D, ATG5, ATG7, ATG9A, ATL2, ATM, ATN1, ATOSA, ATOSB, ATOX1, ATP10D, ATP13A3, ATP13A4, ATP1A1, ATP1B2, ATP1B3, ATP23, ATP2A2, ATP2B1, ATP2B4, ATP2C1, ATP5F1A,
ATP5F1C, ATP5F1D, ATP5F1E, ATP5IF1, ATP5MC2, ATP5MC3, ATP5ME, ATP5MJ, ATP5MK, ATP5PB, ATP5PD, ATP5PF, ATP5PO, ATP6AP1, ATP6AP1L, ATP6AP2, ATP6V0A1, ATP6V0D1, ATP6V0E1, ATP6V0E2, ATP6V1A, ATP6V1D, ATP6V1F, ATP6V1G1, ATP6V1G2,
ATP6V1G2-DDX39B, ATP6V1H, ATP7A, ATP7B, ATP9B, ATPAF1, ATPSCKMT, ATR, ATRIP, ATRN, ATRX, ATXN1L, ATXN2, ATXN2L, ATXN7, ATXN7L1, ATXN7L3B, AUH, AUNIP, AUP1, AURKA, AURKAIP1, AVL9, AVPI1, AXDND1,
AXIN1, AXL, AZIN1, B2M, B3GAT3, B3GNT2, B3GNT3, B3GNT8, B4GALNT1, B4GALT1, B4GALT2, B4GALT3, B4GALT5, B4GAT1, B9D1, B9D2, BABAM1, BACH1, BACH2, BAG1, BAG4, BAHCC1, BAIAP2, BAIAP2L1, BAIAP3,
BAK1, BAMBI, BANP, BAP1, BAP18, BARD1, BAX, BAZ1B, BAZ2A, BAZ2B, BBC3, BBIP1, BBLN, BBOF1, BBS1, BBS10, BBS12, BBS2, BBS4, BBS7, BBS9, BBX, BCAM, BCAR3, BCAS2,
BCAS3, BCAT1, BCAT2, BCDIN3D, BCKDHA, BCKDHB, BCKDK, BCL2, BCL2L11, BCL2L2, BCL3, BCL6, BCL7C, BCL9L, BCORL1, BCR, BCS1L, BDP1, BECN1, BEND3, BEND6, BEST1, BEST3, BET1, BET1L,
BHLHE40, BICD1, BICRA, BICRAL, BIN1, BIN3, BIRC2, BIRC3, BIRC5, BIVM, BLCAP, BLM, BLMH, BLOC1S2, BLOC1S3, BLOC1S5, BLOC1S5-TXNDC5, BLTP1, BLTP2, BLTP3A, BLZF1, BMF, BMI1, BMP2K, BMPR2,
BMS1, BNIP1, BNIP2, BNIP3, BNIP3L, BOD1, BOD1L1, BOLA1, BOP1, BORA, BORCS5, BORCS7, BORCS8, BPHL, BPNT1, BPNT2, BPTF, BRAF, BRAT1, BRCA1, BRCC3, BRD2, BRD3, BRD4, BRD8,
BRF1, BRF2, BRICD5, BRIP1, BRK1, BRMS1, BRMS1L, BROX, BRPF1, BRPF3, BSCL2, BSDC1, BSG, BTAF1, BTBD1, BTBD10, BTBD19, BTBD2, BTBD7, BTBD8, BTD, BTF3, BTG1, BTK, BTN2A1,
BTN3A2, BTRC, BUB1, BUB1B, BUD13, BUD31, BYSL, BZW1, BZW2, C10orf53, C11orf21, C11orf24, C11orf65, C11orf68, C11orf71, C12orf43, C12orf57, C12orf76, C14orf39, C14orf93, C15orf40, C16orf95, C17orf100, C17orf113, C17orf75,
C18orf21, C18orf54, C19orf25, C19orf44, C19orf47, C19orf48P, C19orf53, C1D, C1GALT1, C1GALT1C1, C1orf105, C1orf116, C1orf159, C1orf216, C1orf226, C1orf35, C1orf52, C1orf53, C1orf56, C1orf74, C1QBP, C1QL4, C1RL, C2, C21orf91,
C22orf23, C22orf46P, C2CD2L, C2CD3, C2CD5, C2orf15, C2orf68, C2orf76, C2orf92, C3AR1, C3orf38, C3orf80, C3orf86P, C4orf33, C4orf36, C5AR1, C5orf15, C5orf24, C5orf34, C5orf63, C6orf120, C6orf136, C6orf47, C6orf89, C7orf25,
C8G, C8orf33, C8orf76, C8orf82, C9, C9orf43, C9orf72, C9orf85, CA1, CA11, CA12, CA13, CA3, CA5B, CAAP1, CAB39, CAB39L, CABIN1, CACFD1, CACNA2D4, CACNB3, CACTIN, CACUL1, CALB1, CALCOCO2,
CALCRL, CALHM5, CALM1, CALM2, CALM3, CALML4, CALR, CALR3, CALU, CAMK2N1, CAMLG, CAMSAP2, CAMTA1, CAMTA2, CANT1, CANX, CAPG, CAPN1, CAPN2, CAPN7, CAPNS1, CAPRIN1, CAPRIN2, CAPS2, CAPZA1,
CAPZA2, CAPZB, CARD19, CARD6, CARD8, CARF, CARHSP1, CARINH, CARNMT1, CARS1, CARS2, CASC3, CASKIN2, CASP3, CASP6, CASP7, CASP8, CASP9, CASS4, CAST, CASTOR1, CAT, CATIP, CATSPERD, CATSPERG,
CAV1, CAV2, CBFA2T2, CBFA2T3, CBFB, CBL, CBLB, CBR4, CBX1, CBX2, CBX5, CBX6, CBX8, CC2D1B, CC2D2A, CCAR1, CCAR2, CCDC102B, CCDC107, CCDC112, CCDC116, CCDC12, CCDC121, CCDC124, CCDC125,
CCDC126, CCDC127, CCDC137, CCDC138, CCDC14, CCDC146, CCDC150, CCDC152, CCDC157, CCDC159, CCDC167, CCDC174, CCDC192, CCDC194, CCDC24, CCDC28A, CCDC28A-AS1, CCDC3, CCDC30, CCDC32, CCDC34, CCDC57, CCDC59, CCDC69, CCDC70,
CCDC71L, CCDC77, CCDC8, CCDC82, CCDC83, CCDC85A, CCDC86, CCDC88A, CCDC88B, CCDC97, CCDC9B, CCHCR1, CCL24, CCL27, CCM2, CCNA2, CCNB1IP1, CCNC, CCND2, CCND3, CCNDBP1, CCNE1, CCNE2, CCNG1, CCNG2,
CCNH, CCNI, CCNJ, CCNL2, CCNQ, CCNT1, CCP110, CCR4, CCR7, CCRL2, CCSAP, CCSER2, CCT2, CCT5, CCT6B, CCT7, CCT8, CCZ1B, CD164, CD19, CD207, CD226, CD274, CD320, CD33,
CD3D, CD40, CD47, CD52, CD53, CD55, CD59, CD63, CD69, CD72, CD82, CD99, CDADC1, CDAN1, CDC123, CDC14A, CDC16, CDC20, CDC23, CDC25A, CDC25B, CDC26, CDC27, CDC37L1, CDC40,
CDC42, CDC42BPA, CDC42EP3, CDC42EP4, CDC42SE1, CDC42SE2, CDC50A, CDC5L, CDC6, CDCA2, CDCA3, CDCA5, CDCA7, CDCA8, CDH1, CDH15, CDH24, CDHR1, CDHR3, CDIPT, CDK1, CDK10, CDK11A, CDK11B, CDK12,
CDK13, CDK16, CDK17, CDK2AP2, CDK4, CDK5, CDK5RAP1, CDK5RAP2, CDK6, CDKAL1, CDKL1, CDKL3, CDKN1A, CDKN1B, CDKN1C, CDKN2AIP, CDKN2C, CDKN2D, CDON, CDPF1, CDS1, CDS2, CDV3, CEACAM18, CEACAM21,
CEACAM7, CEBPB, CEBPG, CEBPZ, CEBPZOS, CECR2, CELA2A, CELA2B, CELF1, CELSR2, CENATAC, CENPA, CENPBD1P, CENPC, CENPE, CENPF, CENPH, CENPI, CENPK, CENPL, CENPM, CENPP, CENPQ, CENPT, CENPU,
CENPW, CENPX, CEP104, CEP120, CEP128, CEP131, CEP135, CEP152, CEP162, CEP170, CEP20, CEP250, CEP290, CEP295, CEP43, CEP44, CEP55, CEP57L1, CEP63, CEP76, CEP85L, CEP95, CEPT1, CERS5, CERT1,
CES2, CETN3, CFAP119, CFAP161, CFAP184, CFAP20, CFAP210, CFAP221, CFAP251, CFAP263, CFAP276, CFAP298, CFAP298-TCP10L, CFAP299, CFAP36, CFAP410, CFAP57, CFAP58, CFAP68, CFAP69, CFAP96, CFAP97, CFAP99, CFDP1, CFL1,
CFLAR, CGB7, CGGBP1, CGRRF1, CHAC2, CHAF1A, CHAF1B, CHAMP1, CHCHD1, CHCHD2, CHCHD3, CHCHD4, CHCHD7, CHCT1, CHD1, CHD1L, CHD2, CHD3, CHD6, CHD7, CHD8, CHD9, CHEK2, CHERP, CHFR,
CHIT1, CHKA, CHKB, CHKB-CPT1B, CHLSN, CHM, CHMP2B, CHMP3, CHMP4A, CHMP4B, CHMP4C, CHMP5, CHMP6, CHMP7, CHPF, CHPF2, CHPT1, CHRNA5, CHRNB1, CHST11, CHST2, CHTF18, CHURC1, CHURC1-FNTB, CIAO1,
CIAO2A, CIAO2B, CIAO3, CIAPIN1, CIB2, CIC, CILP, CIMAP1B, CIMAP3, CINP, CIPC, CIRBP, CIRSR, CISD1, CISD2, CISH, CITED2, CITED4, CKAP2, CKAP2L, CKAP5, CKLF, CKLF-CMTM1, CKS1B, CKS2,
CLASP1, CLASP2, CLASRP, CLBA1, CLCC1, CLCN3, CLCN6, CLCN7, CLCNKB, CLDN23, CLDND1, CLEC16A, CLEC2D, CLGN, CLHC1, CLIC1, CLIC2, CLIC4, CLINT1, CLIP1, CLK1, CLK2, CLK4, CLMP, CLN3,
CLN6, CLN8, CLNS1A, CLOCK, CLP1, CLPB, CLPP, CLPX, CLSPN, CLSTN3, CLTA, CLTC, CLTCL1, CLU, CLUL1, CLVS1, CMC2, CMIP, CMPK2, CMTM3, CMTM6, CMTR1, CMTR2, CNBP, CNDP2,
CNEP1R1, CNGA4, CNIH1, CNIH2, CNIH3, CNIH4, CNKSR3, CNN1, CNN2, CNOT10, CNOT11, CNOT12, CNOT2, CNOT3, CNOT4, CNOT6, CNOT7, CNOT8, CNOT9, CNPPD1, CNPY2, CNPY4, CNST, CNTNAP2, CNTRL,
CNTROB, COA1, COA6, COASY, COCH, COG2, COG3, COG4, COG5, COG8, COIL, COL16A1, COL4A2, COL6A5, COL9A2, COLEC11, COLGALT1, COLGALT2, COMMD1, COMMD10, COMMD2, COMMD4, COMMD6, COMMD9, COMTD1,
COPA, COPB1, COPE, COPG1, COPS2, COPS3, COPS4, COPS5, COPS7A, COPS7B, COPS8, COPZ1, COQ10A, COQ2, COQ3, COQ5, COQ6, COQ8A, COQ8B, COQ9, CORO1A, CORO1B, CORO1C, CORO2A, CORO6,
CORO7, CORO7-PAM16, COX10, COX11, COX14, COX15, COX16, COX17, COX20, COX4I1, COX5A, COX5B, COX6A1, COX7A2, COX7A2L, COX7C, COX8A, COXFA4, COXFA4L3, CP, CPA6, CPAMD8, CPAP, CPD, CPEB1,
CPEB2, CPEB4, CPED1, CPLANE2, CPNE8, CPOX, CPPED1, CPQ, CPS1, CPSF1, CPSF2, CPSF3, CPSF4, CPSF6, CPSF7, CPT1C, CPT2, CPXM1, CRABP2, CRAMP1, CRB1, CRBN, CRCP, CREB3L2, CREB3L3,
CREB3L4, CREB5, CREBRF, CREBZF, CRELD1, CREM, CRIPAK, CRIPT, CRK, CRLF3, CRLS1, CROT, CRPPA, CRTAP, CRTC1, CRTC3, CRY1, CRY2, CRYAB, CRYBB1, CRYBG2, CRYL1, CRYZ, CRYZL1, CS,
CSDE1, CSF1, CSGALNACT2, CSK, CSMD1, CSNK1E, CSNK1G1, CSNK1G3, CSNK2B, CSPP1, CSTF1, CSTF2, CSTF2T, CSTF3, CSTPP1, CTBP2, CTBS, CTCF, CTDNEP1, CTDSPL2, CTF1, CTH, CTNNA1, CTNNA2, CTNNAL1,
CTNNB1, CTNNBL1, CTNND1, CTNS, CTPS1, CTSA, CTSB, CTSC, CTSF, CTSH, CTSV, CTTN, CTTNBP2, CTU1, CTU2, CTXN1, CUEDC2, CUL2, CUL3, CUL4B, CUL5, CUL7, CUL9, CUTA, CUTC,
CUX1, CWC15, CWC22, CWC25, CWC27, CWF19L1, CWF19L2, CXCL1, CXCL2, CXCL8, CXorf38, CXXC5, CYB561D1, CYB5D1, CYB5D2, CYB5R3, CYB5R4, CYB5R5, CYBC1, CYBRD1, CYCS, CYLD, CYP2E1, CYP2R1, CYP2S1,
CYP3A5, CYP46A1, CYP4F3, CYP4V2, CYP51A1, CYREN, CYSRT1, CYSTM1, CYTH2, DAAM1, DAB1, DAB2, DACT3, DAD1, DAG1, DAGLB, DAP, DAP3, DAPK1, DAPK3, DAXX, DAZAP1, DAZAP2, DBF4B, DBI,
DBNL, DBP, DBR1, DBT, DCAF1, DCAF10, DCAF12, DCAF13, DCAF15, DCAF17, DCAF8, DCAKD, DCBLD1, DCBLD2, DCLRE1B, DCLRE1C, DCP1A, DCP1B, DCP2, DCPH1, DCTN1, DCTN2, DCTN3, DCTN4, DCTN5,
DCTN6, DCTPP1, DCUN1D3, DCUN1D4, DCUN1D5, DCXR, DDA1, DDAH2, DDHD1, DDHD2, DDI2, DDIAS, DDIT4, DDR1, DDR2, DDX1, DDX10, DDX17, DDX18, DDX19A, DDX19B, DDX21, DDX23, DDX27, DDX31,
DDX39A, DDX39B, DDX41, DDX46, DDX49, DDX5, DDX51, DDX52, DDX54, DDX56, DDX59, DECR1, DECR2, DEDD2, DEF6, DEF8, DEFB133, DEK, DELE1, DENND1B, DENND1C, DENND3, DENND4A, DENND4B, DENND6B,
DENR, DEPDC1, DEPDC4, DEPDC5, DEPP1, DEPTOR, DESI1, DET1, DEUP1, DFFA, DFFB, DGAT1, DGCR2, DGCR6L, DGCR8, DGKA, DGKD, DGKG, DGKH, DGKQ, DGKZ, DGLUCY, DGUOK, DHCR24, DHCR7,
DHDDS, DHDH, DHFR2, DHODH, DHPS, DHRS11, DHRS12, DHRS13, DHRS7, DHRS7B, DHRSX, DHTKD1, DHX15, DHX16, DHX29, DHX30, DHX33, DHX34, DHX35, DHX37, DHX38, DHX40, DHX57, DHX8, DHX9,
DIABLO, DIAPH1, DIAPH3, DIDO1, DIMT1, DIP2B, DIS3, DIS3L, DIS3L2, DISC1, DISP3, DKKL1, DLAT, DLEU1, DLG1, DLG2, DLGAP4, DLGAP5, DLL1, DLL4, DLST, DLX1, DMAC2, DMAC2L, DMAP1,
DMBX1, DMGDH, DMKN, DMPK, DMTF1, DMTN, DMXL2, DNA2, DNAAF1, DNAAF10, DNAAF11, DNAAF19, DNAAF3, DNAAF4, DNAAF5, DNAAF8, DNAH14, DNAH8, DNAI1, DNAJA1, DNAJA2, DNAJA3, DNAJB1, DNAJB11, DNAJB12,
DNAJB13, DNAJB14, DNAJB2, DNAJB4, DNAJB5, DNAJB6, DNAJB9, DNAJC1, DNAJC10, DNAJC11, DNAJC14, DNAJC16, DNAJC17, DNAJC18, DNAJC19, DNAJC2, DNAJC21, DNAJC24, DNAJC25, DNAJC25-GNG10, DNAJC27, DNAJC28, DNAJC30, DNAJC4, DNAJC6,
DNAJC8, DNAL1, DNAL4, DNALI1, DNASE1, DNASE1L1, DNASE2, DNHD1, DNLZ, DNM1, DNM1L, DNM2, DNMT1, DNMT3A, DNPEP, DNPH1, DNTTIP2, DOCK11, DOCK2, DOCK6, DOCK8, DOHH, DOK1, DOK3, DOLK,
DOLPP1, DONSON, DOP1A, DOP1B, DOT1L, DPAGT1, DPF2, DPF3, DPH1, DPH3, DPH5, DPH6, DPH7, DPM3, DPP8, DPP9, DPY19L1, DPY30, DR1, DRAM2, DRAP1, DRC10, DRC3, DRC4, DRC7,
DRC8, DRC9, DRG1, DRG2, DSCC1, DSE, DSN1, DST, DSTYK, DTD1, DTD2, DTL, DTNBP1, DTWD1, DTWD2, DTX4, DTYMK, DUS1L, DUS2, DUS3L, DUS4L, DUSP11, DUSP12, DUSP14, DUSP16,
DUSP19, DUSP21, DUSP23, DUSP28, DUSP3, DUSP4, DUSP7, DUT, DVL2, DYM, DYNC1H1, DYNC1I1, DYNC1I2, DYNC1LI1, DYNC2H1, DYNC2I1, DYNC2I2, DYNC2LI1, DYNLRB2, DYNLT2, DYNLT2B, DYNLT4, DYRK1A, DYRK3, DYRK4,
DYSF, E2F3, E2F4, E2F5, E2F6, E2F7, E2F8, EAF2, EAPP, EARS2, EBAG9, EBF1, EBNA1BP2, EBP, ECE1, ECHDC2, ECI2, ECPAS, ECSIT, ECT2, EDARADD, EDC4, EDEM1, EDEM2, EEA1,
EEF1A1, EEF1AKMT1, EEF1AKMT3, EEF1B2, EEF1E1, EEF1E1-BLOC1S5, EEF1G, EEF2, EEF2K, EEF2KMT, EEPD1, EFCAB11, EFCAB12, EFCAB13, EFCAB14, EFCAB5, EFCAB7, EFEMP2, EFHB, EFHC1, EFHC2, EFHD1, EFHD2, EFL1, EFNA3,
EFNA4, EFR3A, EFTUD2, EGFL7, EGLN1, EGLN2, EGLN3, EGR2, EGR3, EHBP1, EHBP1L1, EHD1, EHD2, EHD4, EHHADH, EHMT2, EI24, EID1, EID2, EID2B, EIF1, EIF1AX, EIF1B, EIF2A, EIF2B2,
EIF2B3, EIF2B4, EIF2B5, EIF2D, EIF2S1, EIF2S3, EIF3B, EIF3E, EIF3F, EIF3G, EIF3H, EIF3J, EIF3K, EIF3L, EIF3M, EIF4A1, EIF4A2, EIF4A3, EIF4E, EIF4E2, EIF4EBP3, EIF4ENIF1, EIF4G2, EIF4G3, EIF4H,
EIF5, EIF5B, EIPR1, ELAC1, ELAC2, ELAPOR1, ELAPOR2, ELAVL1, ELF2, ELF4, ELK1, ELK4, ELL, ELL2, ELMOD2, ELMOD3, ELOF1, ELOVL1, ELOVL2, ELOVL3, ELOVL5, ELOVL6, ELOVL7, ELP3, ELP4,
ELP5, EMC10, EMC2, EMC3, EMC4, EMC6, EMC7, EMC8, EME1, EMG1, EML2, EML4, EML6, ENAM, ENC1, ENDOD1, ENDOG, ENDOV, ENKUR, ENO1, ENOPH1, ENOSF1, ENOX2, ENSA, ENTPD4,
ENTPD5, ENTPD6, ENTREP3, ENY2, EOGT, EOLA1, EOLA2, EP400, EP400P1, EPB41, EPB41L1, EPB41L2, EPB41L4A, EPB41L5, EPB42, EPC1, EPCAM, EPHX1, EPHX2, EPM2AIP1, EPN1, EPOR, EPRS1, EPS8, EPS8L1,
ERAL1, ERAP1, ERBB2, ERBB3, ERBIN, ERCC1, ERCC2, ERCC4, ERCC5, ERCC6, ERCC6L2, EREG, ERG28, ERGIC2, ERGIC3, ERI1, ERI2, ERICH6, ERLEC1, ERMAP, ERMARD, ERMN, ERMP1, ERO1A, ERRFI1,
ERV3-1, ERVFRD-1, ERVK3-1, ESAM, ESCO1, ESCO2, ESD, ESF1, ESPL1, ESR2, ESRP1, ESRRA, ESS2, ESYT1, ESYT2, ETAA1, ETFA, ETFBKMT, ETHE1, ETNK1, ETV1, ETV2, ETV3, ETV4, EVA1C,
EVI5, EVI5L, EVL, EWSR1, EXD2, EXO5, EXOC1, EXOC2, EXOC3, EXOC3L1, EXOC3L2, EXOC3L4, EXOC4, EXOC5, EXOC7, EXOG, EXOSC1, EXOSC10, EXOSC2, EXOSC3, EXOSC5, EXOSC6, EXOSC8, EXOSC9, EXPH5,
EXTL2, EXTL3, EYA3, EZH2, F12, F2RL3, F8, FAABTP, FAAP20, FADS2, FAF1, FAH, FAHD1, FAHD2A, FAM111A, FAM114A1, FAM114A2, FAM117A, FAM117B, FAM120A, FAM120AOS, FAM120B, FAM124B, FAM131C, FAM135A,
FAM13A, FAM13B, FAM149B1, FAM156A, FAM162A, FAM162B, FAM168A, FAM174A, FAM174C, FAM177A1, FAM178B, FAM184A, FAM185A, FAM187A, FAM193A, FAM193B, FAM199X, FAM20B, FAM216A, FAM217B, FAM219A, FAM220A, FAM222A, FAM222B, FAM227B,
FAM228B, FAM229B, FAM234B, FAM241A, FAM24B, FAM32A, FAM3C, FAM47E, FAM53B, FAM53C, FAM76A, FAM86C1P, FAM8A1, FAM91A1, FAN1, FANCA, FANCB, FANCC, FANCD2, FANCE, FANCG, FANCI, FANCL, FANCM, FAR1,
FARP2, FASTK, FASTKD1, FASTKD4, FAU, FAXDC2, FBF1, FBH1, FBL, FBLN2, FBRS, FBXL12, FBXL14, FBXL17, FBXL18, FBXL19, FBXL4, FBXL5, FBXL8, FBXO11, FBXO15, FBXO17, FBXO21, FBXO22, FBXO28,
FBXO3, FBXO31, FBXO34, FBXO38, FBXO4, FBXO42, FBXO46, FBXO48, FBXO5, FBXO6, FBXO7, FBXO8, FBXO9, FBXW2, FBXW5, FBXW7, FBXW9, FCER2, FCF1, FCGR2A, FCGRT, FCHO1, FCHSD2, FCRLB, FDPS,
FDX1, FDX2, FDXACB1, FDXR, FEM1B, FEM1C, FEN1, FERMT3, FEZ2, FGD2, FGD3, FGD6, FGF18, FGF22, FGF5, FGGY, FH, FHIP1B, FHIT, FHL2, FHL3, FIBP, FIG4, FIGNL1, FILIP1L,
FIP1L1, FIRRM, FITM2, FIZ1, FKBP14, FKBP15, FKBP2, FKBP3, FKBP4, FKBP5, FKBP7, FKBP8, FKBP9, FKTN, FLII, FLNA, FLOT2, FLT3LG, FLVCR1, FMC1, FMO5, FN1, FN3K, FNBP1, FNBP1L,
FNBP4, FNDC11, FNDC3A, FNDC3B, FNIP1, FNIP2, FNTA, FNTB, FOS, FOSB, FOSL1, FOSL2, FOXA1, FOXA3, FOXJ2, FOXJ3, FOXL1, FOXL2, FOXL2NB, FOXN2, FOXO3, FOXO6, FOXP1, FOXP4, FOXRED2,
FPGS, FPGT, FPR1, FRA10AC1, FRAT1, FRAT2, FRG1, FRMD4A, FRRS1, FRS2, FRS3, FRY, FRYL, FSAF1, FSCN1, FSD1, FSD1L, FSIP1, FSTL3, FTCD, FTO, FTSJ1, FTSJ3, FUBP3, FUCA1,
FUCA2, FUNDC1, FUNDC2, FURIN, FUS, FUT4, FUZ, FXR1, FXR2, FYCO1, FYRD1, FYTTD1, FZD1, FZD2, FZD4, FZD5, FZD7, FZD9, FZR1, G0S2, G3BP2, G6PC3, GAB1, GAB2, GAB3,
GABARAP, GABARAPL1, GABARAPL2, GABBR1, GABBR2, GABPB1, GABPB2, GABRE, GAD1, GADD45A, GADD45B, GAL3ST4, GALC, GALE, GALK1, GALK2, GALM, GALNS, GALNT11, GALNT12, GALNT2, GALNT4, GALNT7, GALNTL5, GAN,
GANAB, GANC, GAPDH, GAPVD1, GAREM2, GARIN5A, GARNL3, GARS1, GART, GAS2L1, GATA1, GATA6, GATAD1, GATAD2A, GATAD2B, GATB, GATC, GATM, GBA1, GBF1, GCA, GCAT, GCC1, GCDH, GCFC2,
GCK, GCKR, GCLM, GCSAML, GCSH, GDA, GDAP2, GDF15, GDF2, GDF5, GDF9, GDPD1, GDPD3, GDPD5, GEMIN2, GEMIN4, GEMIN6, GEMIN7, GEMIN8, GEN1, GET4, GFER, GFI1B, GFM1, GFM2,
GFOD1, GFOD2, GFPT2, GFRA3, GFUS, GGA2, GGA3, GGCT, GGCX, GGH, GGN, GGNBP2, GGPS1, GGT7, GHDC, GHRL, GID8, GINM1, GINS1, GINS3, GINS4, GIT2, GJC3, GJD4, GK,
GK5, GLB1, GLB1L, GLCCI1, GLG1, GLI1, GLMN, GLMP, GLOD4, GLRX, GLS, GLT8D2, GLYR1, GM2A, GMDS, GMEB1, GMFB, GMFG, GMIP, GMNN, GMPR, GMPS, GNA12, GNA13, GNAI2,
GNAI3, GNAQ, GNB1L, GNB2, GNE, GNG10, GNG3, GNL3L, GNPAT, GNPDA1, GNPTAB, GNPTG, GNS, GOLGA2, GOLGA3, GOLGA4, GOLGA5, GOLGA7, GOLGA8A, GOLGA8B, GOLM2, GOLPH3, GOLPH3L, GOLT1B, GON4L,
GON7, GOPC, GORASP1, GORASP2, GOSR1, GOSR2, GOT1, GOT2, GP1BB, GP6, GPAA1, GPAM, GPANK1, GPAT3, GPAT4, GPATCH11, GPATCH3, GPATCH4, GPATCH8, GPBP1, GPBP1L1, GPC2, GPC5, GPCPD1, GPD1L,
GPD2, GPER1, GPHRB, GPKOW, GPN1, GPN2, GPN3, GPNMB, GPR146, GPR158, GPR176, GPR180, GPR183, GPR19, GPR21, GPR35, GPR85, GPRASP3, GPRC5A, GPRC5C, GPRIN2, GPSM2, GPSM3, GPT2, GPX5
